Organism: Homo sapiens
Source: Harmonizome dataset COMPARTMENTS Text-mining Protein Localization Evidence Scores 2025
Set type: cellular component
Association: protein-cellular component associations from automated text-mining of biomedical literature
Measurement: association by text-mining

Genes (363):
RRN3, POLI, TAF1B, POLR1G, POLR1F, WDR48, USP1, POLR1H, UBTF, TAF1A, TAF1C, TAF1D, POLR1E, POLR1B, TBP, SIRT2, GTF2B, TCEA2, TCEA3, POLR2K, TCEA1, FANCD2, TTF1, SIRT1, CDC14A,
SNAPC3, POLR2E, BDP1, BTAF1, BRF1, GTF3C1, NTS, SUPT5H, FAAP24, TAF12, FBL, NOP56, SUPT4H1, POLR2H, POLR2J, POLR2L, NANOS1, LSG1, TOP1, PAICS, TAF10, H2BC21, ZUP1, H2AC20, H2AC19,
USP12, RPA3, TXNL4B, TAF5, SUPT6H, POLR2F, APEX1, CLCF1, BOLL, SUPT16H, CCNB1IP1, TAF6, POLR1D, CHD1, PPIP5K1, HPSE2, PNKD, BCKDHA, MYBBP1A, SLC25A37, POLR2G, POLR1A, TRIM28, PPAN-P2RY11, FANCM,
HDAC8, FANCI, USP24, WDR20, FPR3, CD300LD, MTREX, TAF2, UBE2T, HIPK3, RIMS1, H4C7, GTF3A, H4C15, POLR2C, FANCC, HDHD5, H3-3B, POLR2I, ABCF1, SPRTN, H3-7, H3-5, H3C13, H3-4,
NOP2, MYC, FBF1, CFAP20, H3C7, MED17, KAT2B, EXOSC10, THOP1, REXO5, USP5, ORC5, PCNA, TBCE, TSC2, USP36, PROP1, MTOR, FANCL, USP7, KAT2A, FAM53B, SLX9, USP2, USP9X,
PCLAF, USP25, USP6, CHD7, UTP18, RHEB, AFG2B, BANF1, ISYNA1, ERLEC1, ZNF107, LRRC47, UCHL5, TP53, PCF11, USP14, LBR, SF1, MED29, RPL6, ACP7, ETS2, TCOF1, TOP3A, ANGPTL2,
EIF1AD, GPT, FAAP100, BCL2A1, CENPV, UNC93B1, HDAC3, CAPSL, DKC1, TBC1D7, SLC9A7, EEF2K, CD55, SMARCC1, POLL, MED18, GTF2F2, LTV1, HOXB4, PHLPP2, HDAC2, LSM1, PUM3, HLA-F, PDCD2L,
USF1, POLR3D, NOP58, NEDD8, NPR1, USP13, ERCC3, USF2, PDCD5, USP8, CUBN, PGC, DES, TAF1, GPR160, BCLAF1, RPTOR, RASL11A, GATM, CASP3, RMI1, HDAC1, RAB18, RPL39, NOP10,
DHX15, EN1, VSIR, INS, RPS4X, RRS1, NOP53, GPX6, SNAPC4, GPX5, GPX8, GPX7, RAD51, MT4, RPL27A, GPX2, SERF2, PTPRJ, POLK, GPX3, UTP11, POLR2B, TM2D3, SLCO6A1, AMN,
ACTR8, SERPINA5, CDC16, RAD52, AKT1, CHEK1, PDCD11, PIK3CG, ECD, BRIP1, MYOC, DR1, ZFP64, NOB1, AK6, FANCE, CTDP1, CARD18, SUV39H1, ZNF622, CCND1, CLSTN1, SNAPC1, STK11, PIK3CB,
CLSPN, RPL23A, DDX51, SLC38A3, SBDS, CBX8, TSR3, MED20, POLR2A, RTF2, USP3, NOL10, ZNF587, NVL, RTP3, SMARCC2, SESN2, DAZ1, PHLPP1, EEPD1, MRPL37, KMT5C, CDK19, IL6, KGD4,
MAF1, TEX2, SLX1A, ZDBF2, POLR2D, BRCC3, PHF23, LRBA, CDK12, DDIT4, MAL2, PTEN, PIK3CA, BCL2L1, MAK16, GSR, CDK9, ATRAID, FANCF, ATM, RBP5, INTS4, MCL1, SIRT7, NRDC,
RRH, NOLC1, MED24, ITCH, BCL2, ETS1, ITGB4, PAK1IP1, TAF13, PSTPIP1, DNAJC5, BRCA1, CDK17, MMP10, PMEL, CCNL2, IL1R2, IRS1, KRT71, HYPK, MSI1, INTS7, OOEP, USP11, MDM2,
DDX54, KRR1, EFL1, TEX10, MYLK, PWP1, MKRN2, WDR3, PMAIP1, SLC13A5, GNL3, MED22, EMG1, IL1B, EME2, CNOT1, RPL11, USP28, GTF2E1, CARD6, FLII, RPL5, NOL9, PGP, MAN1C1,
MRPL41, UTP3, MFAP1, USP4, LIN9, UCHL1, POTEF, BORCS6, ACE, BARD1, GTF2E2, RRP7A, FPR2

Set: RNA polymerase I upstream activating factor complex
Link: http://amigo.geneontology.org/amigo/term/GO:0000500
